PRN1371
Homo sapiens, DGIdb

Targets (4):
- FGFR4 (fibroblast growth factor receptor 4): inhibitor; GuideToPharmacology
- FGFR1 (fibroblast growth factor receptor 1): inhibitor; GuideToPharmacology, JAX-CKB
- FGFR2 (fibroblast growth factor receptor 2): inhibitor; GuideToPharmacology, JAX-CKB
- FGFR3 (fibroblast growth factor receptor 3): inhibitor; GuideToPharmacology, JAX-CKB
